# positive regulation of integrin-mediated signaling pathway

Organism: Bos taurus
Source: Gene Ontology annotations
Aspect: biological process
Evidence codes: IBA biological aspect of ancestor; IEA electronic annotation; ISS sequence or structural similarity

Any process that activates or increases the frequency, rate or extent of integrin-mediated signaling pathway.

Genes annotated directly (4):
- CD63 (CD63 molecule): involved in, ISS
- EMP2 (epithelial membrane protein 2): involved in, IBA
- LIMS2 (LIM zinc finger domain containing 2): involved in, IBA
- LOXL3 (lysyl oxidase like 3): involved in, IEA

Identifier: GO:2001046
Synonyms: positive regulation of integrin-mediated signalling pathway
Parent terms: is a positive regulation of signal transduction; is a regulation of integrin-mediated signaling pathway
Regulates: positively regulates integrin-mediated signaling pathway
